ISGF3 complex
Rattus norvegicus, Gene Ontology annotations

A transcription factor complex that consists of a Stat1-Stat2 heterodimer and the IRF9 protein.

Identifier: GO:0070721
Synonyms: interferon-stimulated gene factor 3 transcription complex
Parent terms: is a RNA polymerase II transcription regulator complex
Aspect: cellular component
Evidence codes: IBA biological aspect of ancestor; IEA electronic annotation; ISO sequence orthology

Genes annotated directly (4):
- Irf9 (interferon regulatory factor 9): part of, IEA; ISO
- Stat1 (signal transducer and activator of transcription 1): part of, IBA; ISO
- Stat2 (signal transducer and activator of transcription 2): part of, ISO
- Stat4 (signal transducer and activator of transcription 4): part of, IBA; ISO
